Organism: Homo sapiens
Source: DisGeNET, all sources
Class: Neoplastic Process

Score 0.3 or more (3):
EGFR, PTPN3, ZNF667-AS1

Score below 0.1, mostly text-mined (88):
PTGS2, MUC1, TP53, MIR122, AKT1, ALDOA, ANXA1, APOB, APOE, APRT, ASPH, BRAF, CD44, CDKN2A, CEACAM5, ABCC2, CP, CRYZ, CYP1A1, NQO1, DLAT, ERBB2, ESR1, ESR2, ETS1,
F2RL1, GEM, HMOX1, HSP90AA1, IDH2, IGF1, IGF1R, RBPJ, IL2, IL6, CXCR2, ISL1, KIR3DL1, KRAS, LDLR, SMAD4, MAGEA1, MAGEA3, MFAP1, MGAT5, NOTCH1, ENPP1, ENPP3, SERPINA1, PIK3CA,
PIK3CB, PIK3CD, PIK3CG, PLAT, RARG, ROS1, SCTR, SST, SSTR2, ST14, SULT1A1, TMPO, XRCC1, SLC7A5, NR1I2, TRIP10, ARL4C, MSLN, POSTN, DEPP1, ACAD8, LAT, CD274, CLDN18, SLC52A1,
ERBIN, GOPC, KLHL1, ABCG8, ALPK1, MAGED4B, TAS1R3, PRIMA1, MIR31, UCA1, MAGED4, SYCE1L, H3P10

Disease: Bile duct carcinoma
UMLS: C0740277
